Set: OAW28
Species: Homo sapiens
Database: Enrichr library DepMap WG CRISPR Screens Broad CellLines 2019
Set type: genes whose CRISPR knockout reduces the fitness of a cancer cell line
Resource: https://depmap.org/

Genes (341):
AAAS, ABCG1, ABT1, ACD, ACOT12, ACTG1, ACTR3, ADAT3, ADNP, AIP, AKIRIN1, ALG12, ANKLE1, ANKS6, AP3M2, APC, API5, ARHGAP29, ARHGEF7, ARID3B, ARMC5, ARMC6, ASF1B, ASH1L, ASH2L,
ATP1B3, ATP5F1A, ATP5MC1, ATP5MG, ATP5PB, ATP5PF, ATP5PO, ATXN7L3, B3GNT3, BCL9L, BET1, BICD1, BICD2, BIRC2, BIRC6, BRD8, BRMS1, BRPF1, BTAF1, BTF3, C12orf56, C19orf25, CABP4, CAND1, CASC3,
CBLN1, CCDC78, CCDC87, CCNE1, CDC25A, CDCA3, CDK12, CDRT15P3, CDYL, CENPP, CEP68, CHTF18, CIT, CITED2, CLCC1, CLK2, CLPB, COA5, COG7, COIL, COX10, COX18, COX4I1, CPAMD8, CREBBP,
CS, CSH2, CSKMT, CSNK2A1, CTBP2, CTC1, CTDNEP1, CTXN1, CWC25, CYP4F11, DHX35, DIDO1, DMXL2, DNAJA1, DNAJB11, DNMT1, DPH1, DPM1, DPY30, DSCC1, E2F1, EED, EGLN2, ELOF1, ELP4,
EMC2, EMC6, EXOC2, FANCM, FBXL12, FBXO11, FBXW11, FDX2, FMO1, FUBP1, GABPB1, GABPB2, GATAD2A, GID8, GLRX3, GOLGA6L10, GOLGA6L6, GOLGA8N, GRHL2, GTF2F1, GTF2H2, GTF2I, GTF3C3, H2AC14, H2BC3,
H3-5, HNRNPA2B1, HNRNPD, ILK, INTS12, IPO5, KAT6A, KDSR, KIDINS220, KIF2C, KLF5, KLHL3, KMT2A, KMT2D, KRTAP10-11, KRTAP10-9, KRTAP21-1, KRTAP5-9, KRTCAP2, LAMTOR1, LARP1, LCMT1, LCN10, LENG1, LIN54,
LST1, LUC7L2, MAD2L1BP, MAEA, MAP3K11, MCM10, MCRS1, MDC1, MEAF6, MECOM, MED24, MED25, MED31, MEMO1, MEN1, MGAT1, MIMS1, MINDY2, MPDU1, MRM2, MRPL23, MRPL37, MRPL44, MRPL46, MRPL51,
MRPS18C, MRPS2, MRPS28, MRPS30, MS4A8, MSL1, MT2A, MTRF1L, MUS81, MXRA7, MYCBP, MZF1, NAA40, NAGLU, NAT8, NDUFB3, NDUFC2, NDUFS1, NDUFS8, NF2, NFATC2IP, NGLY1, NISCH, NKX6-3, NSMCE4A,
NSRP1, NSUN4, NUFIP1, NUP58, OGFOD1, OR1E2, OR2A1, OR4N2, OR7G2, OSBP, OXA1L, PA2G4, PABIR1, PARD3, PARD6B, PARN, PAX8, PCNT, PCNX3, PDS5A, PFDN4, PGPEP1, PIAS1, PLAGL2, PLEKHM1,
POLR2M, PPME1, PPP6R3, PRAMEF5, PRPF39, PSMD9, PSME2, PUM1, PXN, RAB11A, RAB18, RAD1, RAP2A, RASGRP2, RBM4, RBX1, REXO2, RFFL, RHOA, RIF1, RNASEH2A, RNF103, RRAGA, RREB1, SAMD4B,
SAP130, SCNM1, SDHAF1, SHLD1, SIVA1, SIX1, SLBP, SLC20A2, SLC25A28, SLC30A9, SLC35G6, SLC4A5, SLMAP, SLX9, SMG8, SMURF2, SNAP29, SNRPA, SNRPB2, SOCS3, SPAG5, SPTSSA, SRD5A3, STAMBP, STN1,
STRA13, STX4, STXBP1, STXBP3, SUDS3, SUPT3H, SUPT7L, SYT12, TADA1, TAF6L, TBC1D3F, TBP, TIPRL, TM2D2, TM2D3, TM7SF2, TMEM127, TMEM167A, TMEM242, TMEM41B, TPM4, TRAF2, TRIM49C, TRIP12, TRIP13,
TRIT1, TRMT1, TRMT10C, TRMT6, TRNP1, TUBB4B, TXNDC17, UBA6, UBAP2L, UBE2O, UBE2Q2P16, UCHL5, UPF3A, USE1, USH1G, USP19, UTP6, VAC14, VCPIP1, VPS36, VPS37C, VPS72, WASHC3, WBP1L, WDR54,
WDR83OS, WHAMM, WRAP53, XPOT, XPR1, XRCC1, YAP1, YME1L1, ZDHHC24, ZFR, ZIC2, ZNF133, ZNF174, ZNF638, ZNF69, ZNHIT1
